# regulation of translational termination

Organism: Bos taurus
Source: Gene Ontology annotations
Aspect: biological process
Evidence codes: IBA biological aspect of ancestor; IEA electronic annotation; ISS sequence or structural similarity

Any process that modulates the frequency, rate or extent of translational termination.

Genes annotated directly (4):
- OGFOD1 (2-oxoglutarate and iron dependent oxygenase domain containing 1): involved in, ISS; IBA
- GSPT1 (G1 to S phase transition 1): involved in, IEA
- ETF1 (eukaryotic translation termination factor 1): involved in, ISS; IEA
- SHFL (shiftless antiviral inhibitor of ribosomal frameshifting): involved in, ISS; IEA

Further genes annotated to more specific terms (1):
JMJD4

Identifier: GO:0006449
Parent terms: is a regulation of translation; is a regulation of protein-containing complex disassembly
Regulates: regulates translational termination
Child terms with annotated genes: positive regulation of translational termination (1)
